# ZFP42 (ZFP42 zinc finger protein)

Organism: Homo sapiens
Source: ChEA3 tissue library, innate immunity
Content: genes co-expressed with the factor in samples of this tissue

Co-expressed genes (300):
PROM2, IZUMO1, EFCAB3, RDH16, TCF23, OR7D2, A2ML1, PCDHB11, CTD-2554C21.2, KIF6, TMC7, PRDM5, CYP27C1, MIXL1, GPR83, PDE11A, ADGRF1, PRR27, ACP7, PLIN5, BTBD7P1, CFAP221, PDE4C, DENND2C, OPRD1,
PKD1L2, FOXL2NB, ACOXL, SEC14L6, VWA5B1, SLC1A6, NOX4, ZNF716, HYKK, TRAPPC3L, C4BPB, GREB1, IQANK1, CFAP97D1, GALR1, DMKN, ROCK1P1, KIR3DX1, RP11-307A17.2, TRPV3, MIOX, FUT1, C6orf141, ZNF483, CYP1A2,
LPAL2, RP11-308D16.2, SLC26A8, ZNF843, YWHAQP5, CATSPERG, NOS1, UNC13C, MAGIX, AC008072.1, MYO3B, GADL1, RP11-462B18.1, SLCO1A2, POLN, TRIM58, STRC, RP11-58E21.1, IYD, ZNF321P, SACK1F, EFCAB11, ACSBG1, PGCKA1, TSPAN10,
UGT2A1, FLG2, LINC03042, UGT8, GDA, AL365202.1, PTPN3, BNIP3P28, NPAP1, ZNF774, DCDC1, KLC3, LHFPL5, LDHAL6CP, NXNL2, LPIN3, MSANTD1, HERC2P8, TPH2, CTD-2206N4.4, POU2F3, TMEM40, TRPM6, HERC2P5, SLC19A4P,
LINC02898, CYP4F3, SLC2A11, GRM6, C8orf34, ABO, POTEI, TRMT10B, KCNV1, EPPIN, RP11-154D6.2, HTN3, MALL, AC007040.11, PSMD10P2, STK31, CA6, SERPINA10, UPK1B, GSG1, MTND4LP30, EFCAB12, PLPP2, PRLHR, AP002962.1,
C6orf132, ZNF233, AARD, GPLD1, CDH7, KCNJ14, KLRD1, EYS, ZNF665, CCDC169, ADGRD2, RASSF6, C4orf36, CCL28, MEIOC, FAM221A, FBXL18, ZNF493, SLC27A5, KCNK3, KIAA2012, CCDC158, RP11-153I24.5, ZNF829, SPATA4,
CYP3A43, SPATA6L, TPD52L1, ARL17B, HTN1, ZNF492, LCA5L, CYB5R5, RP11-526A4.1, INMT, GCNT3, MRPS17P1, AL023875.1, GNRHR2, RP3-499B10.3, NOG, LRRC74B, BCL2L15, ACADL, TOGARAM2, ZNF273, GYG2P1, DLEU1, NOS3, TYRO3,
ZNF519, MOBP, SYCP1, OR51E2, SLC9A4, ELAPOR1, C12orf60, WTIP, LYPD5, CA5B, LRAT, FAM153CP, CTB-167G5.6, TMEM116, AOPEP, ZNF383, KCNE4, CH17-472G23.2, BTNL9, ZNF826P, TAC4, DAND5, FBXO48, SFXN2, RASEF,
SPINK9, MYCBPAP, AC008686.1, MCF2L2, RP11-749H20.3, WBP2NL, RP11-586D19.1, RP11-453N18.1, ARHGAP28, PTGES3L, ZNF440, EFCAB6, TPRXL, SLC2A4, SLC52A1, WFDC1, MYO15A, ADH4, C2orf81, PLXDC1, ATP5F1AP10, XKR5, EPPK1, RBFOX3, RP11-551L14.4,
TMEM105, RP11-583F2.1, AC007326.1, EFCAB5, SLC60A1, GSTT4, MTND1P10, RHD, RP11-849H4.2, RP11-402K9.1, CATSPER2P1, MGAT4C, CABP1, ODAD1, GTF2IRD2, GRHL2, KCNG4, TTLL9, CTD-2026D20.3, C1QTNF9, CORIN, CTCFL, TRPM3, KLK11, GSTO2,
HOGA1, FBXO15, TFAP4, ZNF660, IL5RA, IKZF3, RP11-111M22.2, CCNB3P1, TMEM213, P2RX5-TAX1BP3, VSTM4, NMUR1, BNIPL, PLEKHS1, CLCN2, OLA1P3, HTR1D, ALG14, A1CF, AC016712.1, UBE3D, FSD2, HSD17B2, MYH7B, MARVELD2,
SPIRE2, ZNF99, GGT6, BPIFB1, LGSN, LINC02210, CFAP69, SLFN12L, ZNF850, CCDC122, RP11-617J18.1, ASB4, SLC25A45, AC008132.13, FAM153B, MDS2, TMPRSS2, CTD-2299E8.1, SIM2, PCDHB1, ZNF726, RERG, RPS2P45, ZNF490, RP11-217O12.1
